GO term: HLH domain binding
Species: Rattus norvegicus
Database: Gene Ontology annotations
Description: Binding to a Helix Loop Helix domain, a domain of 40-50 residues that occurs in specific DNA-binding proteins that act as transcription factors. The domain is formed of two amphipathic helices joined by a variable length linker region that can form a loop and it mediates protein dimerization.
Identifier: GO:0043398
Parent terms: is a protein domain specific binding
Aspect: molecular function
Evidence codes: IEA electronic annotation; ISO sequence orthology

Genes annotated directly (3):
- Hes1 (hes family bHLH transcription factor 1): enables, IEA; ISO
- Sirt1 (sirtuin 1): enables, ISO
- Ube2i (ubiquitin-conjugating enzyme E2I): enables, ISO
